NEFAZODONE HYDROCHLORIDE
Homo sapiens, DGIdb

Targets (6):
- AR (androgen receptor): DTC
- HTR2A (5-hydroxytryptamine receptor 2A): inhibitor; ChEMBL
- HTR2C (5-hydroxytryptamine receptor 2C): inhibitor; ChEMBL
- NFE2L2 (NFE2 like bZIP transcription factor 2): DTC
- SLC6A2 (solute carrier family 6 member 2): inhibitor; ChEMBL
- SLC6A4 (solute carrier family 6 member 4): inhibitor; ChEMBL
